Set: mitochondrial transport (GO:0006839)
Species: Caenorhabditis elegans
Database: WormEnrichr library GO Biological Process GeneRIF
Set type: genes linked to the term through PubMed papers that mention both

Genes (29):
- aak-2 (5'-AMP-activated protein kinase catalytic subunit alpha-2)
- acn-1 (Inactive angiotensin-converting enzyme-related protein)
- atf-7 (Transcription factor atf-7)
- atfs-1 (Stress activated transcription factor atfs-1)
- ceh-23 (Homeobox protein ceh-23)
- cep-1 (Transcription factor cep-1)
- clk-1 (NADPH-dependent 3-demethoxyubiquinone 3-hydroxylase, mitochondrial)
- cox-5B (COX5B-domain-containing protein)
- daf-12 (Nuclear hormone receptor HR3;Nuclear hormone receptor family member daf-12)
- dlk-1 (Mitogen-activated protein kinase kinase kinase dlk-1)
- fahd-1 (Oxaloacetate tautomerase fahd-1, mitochondrial)
- fpn-1.1 (Solute carrier family 40 member)
- hlh-30 (Helix-loop-helix protein 30)
- isp-1 (Cytochrome b-c1 complex subunit Rieske, mitochondrial)
- lgg-2 (Protein lgg;Protein lgg-2)
- mcu-1 (Calcium uniporter protein, mitochondrial)
- mev-1 (Succinate dehydrogenase cytochrome b560 subunit, mitochondrial)
- miro-1 (Mitochondrial Rho GTPase 1)
- mtcu-1 (TrmE-type G domain-containing protein)
- mtcu-2 (Protein MTO1 homolog, mitochondrial)
- mttu-1 (putative mitochondrial tRNA-specific 2-thiouridylase 1)
- nduf-7 (putative NADH dehydrogenase)
- nuo-6 (NADH dehydrogenase)
- pdr-1 (E3 ubiquitin-protein ligase parkin;RBR-type E3 ubiquitin transferase;Ubiquitin-like domain-containing protein)
- phb-1 (Mitochondrial prohibitin complex protein 1)
- pmk-3 (Mitogen-activated protein kinase pmk-3;mitogen-activated protein kinase)
- sar-1 (Small COPII coat GTPase SAR1)
- sek-3 (mitogen-activated protein kinase kinase)
- slc-25A37 (Mitoferrin)
